Organism: Sus scrofa
Source: Gene Ontology annotations
Aspect: biological process
Evidence codes: IEA electronic annotation

Genes annotated directly (3):
- ELANE (elastase, neutrophil expressed): involved in, IEA
- MPO (myeloperoxidase): involved in, IEA
- PADI4 (peptidyl arginine deiminase 4): involved in, IEA

GO term: neutrophil extracellular trap formation
The aggregation, arrangement and bonding together of a set of components to form a neutrophil extracellular trap, a network of extracellular fibers primarily composed of DNA from neutrophils, which bind and neutralizes pathogens.
Identifier: GO:0140645
Parent terms: is a cellular component assembly
